mRNA 5'-splice site recognition
Xenopus laevis, Gene Ontology annotations

Recognition of the intron 5'-splice site by components of the assembling spliceosome.

Identifier: GO:0000395
Synonyms: nuclear mRNA 5' splice site recognition; nuclear mRNA 5'-splice site recognition
Parent terms: is a mRNA splice site recognition; part of mRNA cis splicing, via spliceosome
Aspect: biological process
Evidence codes: IEA electronic annotation

Genes annotated directly (1):
- snrpc.S (small nuclear ribonucleoprotein polypeptide C S homeolog): acts upstream of or within, IEA
